Organism: Homo sapiens
Source: Probes & Drugs

Targets (28):
- ALDH1A1 (aldehyde dehydrogenase 1 family member A1): biochemical pActivity 4.75
- ALOX12 (arachidonate 12-lipoxygenase, 12S type): biochemical pActivity 4.85
- ALOX15 (arachidonate 15-lipoxygenase): biochemical pActivity 5.1
- BLM (BLM RecQ like helicase): biochemical pActivity 4.65
- CHRM1 (cholinergic receptor muscarinic 1): biochemical pActivity 6.5
- CYP2C9 (cytochrome P450 family 2 subfamily C member 9): biochemical pActivity 4.8
- CYP3A4 (cytochrome P450 family 3 subfamily A member 4): biochemical pActivity 5.0
- EGFR (epidermal growth factor receptor): biochemical pActivity 5.76
- FBXO3 (F-box protein 3): biochemical pActivity 4.8
- FFP: biochemical pActivity 4.38
- HIF1A (hypoxia inducible factor 1 subunit alpha): biochemical pActivity 5.0
- HPGD (15-hydroxyprostaglandin dehydrogenase): biochemical pActivity 4.75
- HSD17B10 (hydroxysteroid 17-beta dehydrogenase 10): biochemical pActivity 5.05
- KDM4E (lysine demethylase 4E): biochemical pActivity 5.7
- KMT2A (lysine methyltransferase 2A): biochemical pActivity 5.25
- LCK (LCK proto-oncogene, Src family tyrosine kinase): biochemical pActivity 5.52
- LMNA (lamin A/C): biochemical pActivity 4.95
- LUXP: biochemical pActivity 5.52
- MAPT (microtubule associated protein tau): biochemical pActivity 4.85
- MEN1 (menin 1): biochemical pActivity 5.25
- NFKB1 (nuclear factor kappa B subunit 1): biochemical pActivity 5.45
- NPSR1 (neuropeptide S receptor 1): biochemical pActivity 5.5
- PMP22 (peripheral myelin protein 22): biochemical pActivity 4.17
- RORC (RAR related orphan receptor C): biochemical pActivity 4.65
- THPO (thrombopoietin): biochemical pActivity 4.7
- TP53 (tumor protein p53): biochemical pActivity 4.75
- TSHR (thyroid stimulating hormone receptor): biochemical pActivity 4.4
- USP2 (ubiquitin specific peptidase 2): biochemical pActivity 4.6

Compound: AG-82
